Organism: Rattus norvegicus
Source: Gene Ontology annotations
Aspect: biological process
Evidence codes: IEA electronic annotation; ISO sequence orthology; ISS sequence or structural similarity

Genes annotated directly (3):
- Cntnap2 (contactin associated protein 2): involved in, ISO
- Atp2b2 (ATPase plasma membrane Ca2+ transporting 2): acts upstream of or within, ISO
- Coq8b (coenzyme Q8B): involved in, ISS; IEA; ISO

Further genes annotated to more specific terms (22):
- Faim2 (Fas apoptotic inhibitory molecule 2)
- Cend1 (cell cycle exit and neuronal differentiation 1)
- Lhx5 (LIM homeobox 5)
- Rora (RAR-related orphan receptor A)
- Atxn2 (ataxin 2)
- Ldb1 (LIM domain binding 1)
- Foxp2 (forkhead box P2)
- Skor2 (SKI family transcriptional corepressor 2)
- Atp7a (ATPase copper transporting alpha)
- Dll1 (delta like canonical Notch ligand 1)
- Top2a (DNA topoisomerase II alpha)
- Kif14 (kinesin family member 14)
- Gba1 (glucosylceramidase beta 1)
- Lhx1 (LIM homeobox 1)
- Agtpbp1 (ATP/GTP binding carboxypeptidase 1)
- Ttll1 (TTL family tubulin polyglutamylase complex subunit L1)
- Ttc21b (tetratricopeptide repeat domain 21B)
- Whrn (whirlin)
- Herc1 (HECT and RLD domain containing E3 ubiquitin protein ligase family member 1)
- Slc25a46 (solute carrier family 25, member 46)
- Psap (prosaposin)
- Cacna1a (calcium voltage-gated channel subunit alpha1 A)

GO term: cerebellar Purkinje cell layer morphogenesis
The process in which the anatomical structure of the cerebellar Purkinje cell layer is generated and organized. The Purkinje cell layer lies just underneath the molecular layer of the cerebellar cortex. It contains the neuronal cell bodies of the Purkinje cells that are arranged side by side in a single layer. Candelabrum interneurons are vertically oriented between the Purkinje cells. Purkinje neurons are inhibitory and provide the output of the cerebellar cortex through axons that project into the white matter. Extensive dendritic trees from the Purkinje cells extend upward in a single plane into the molecular layer where they synapse with parallel fibers of granule cells.
Identifier: GO:0021692
Parent terms: is a anatomical structure morphogenesis; part of cerebellar Purkinje cell layer development; part of cerebellar cortex morphogenesis
Child terms with annotated genes: cerebellar Purkinje cell layer structural organization (2); cerebellar Purkinje cell layer formation (21)
